metanephric DCT cell differentiation
Homo sapiens, miEAA, miRPathDB GO Biological process mature

microRNAs (2):
hsa-miR-1207-5p hsa-miR-4763-3p
